Gene set: Griscelli syndrome type 2 ORPHA:79477
Species: Homo sapiens
Database: Enrichr library Orphanet Augmented 2021
Set type: genes associated with a disease
Resource: http://www.orphadata.org/

Genes (101):
- ADGRE5 (adhesion G protein-coupled receptor E5)
- ALOX5AP (arachidonate 5-lipoxygenase activating protein)
- APOBEC3G (apolipoprotein B mRNA editing enzyme catalytic subunit 3G)
- ARHGAP30 (Rho GTPase activating protein 30)
- ARHGDIB (Rho GDP dissociation inhibitor beta)
- ARPC1B (actin related protein 2/3 complex subunit 1B)
- B2M (beta-2-microglobulin)
- BATF (basic leucine zipper ATF-like transcription factor)
- BCL2A1 (BCL2 related protein A1)
- BIN2 (bridging integrator 2)
- BTN3A2 (butyrophilin subfamily 3 member A2)
- C11orf21 (chromosome 11 open reading frame 21)
- C16orf54 (chromosome 16 open reading frame 54)
- CARD16 (caspase recruitment domain family member 16)
- CASP1 (caspase 1)
- CASP4 (caspase 4)
- CASP8 (caspase 8)
- CCL5 (C-C motif chemokine ligand 5)
- CCR2 (C-C motif chemokine receptor 2)
- CD2 (CD2 molecule)
- CD244 (CD244 molecule)
- CD3E (CD3 epsilon subunit of T-cell receptor complex)
- CD48 (CD48 molecule)
- CD52 (CD52 molecule)
- CD96 (CD96 molecule)
- CST7 (cystatin F)
- CTBS (chitobiase)
- CTSS (cathepsin S)
- CYTH4 (cytohesin 4)
- CYTIP (cytohesin 1 interacting protein)
- DOK2 (docking protein 2)
- ELF1 (E74 like ETS transcription factor 1)
- EVI2B (ecotropic viral integration site 2B)
- FCMR (Fc mu receptor)
- FERMT3 (FERM domain containing kindlin 3)
- FYB1 (FYN binding protein 1)
- GAB3 (GRB2 associated binding protein 3)
- GBP2 (guanylate binding protein 2)
- GBP5 (guanylate binding protein 5)
- GIMAP2 (GTPase, IMAP family member 2)
- GMFG (glia maturation factor gamma)
- GPR65 (G protein-coupled receptor 65)
- GPSM3 (G protein signaling modulator 3)
- GRAP2 (GRB2 related adaptor protein 2)
- HCLS1 (hematopoietic cell-specific Lyn substrate 1)
- HCST (hematopoietic cell signal transducer)
- ICAM3 (intercellular adhesion molecule 3)
- IFNAR2 (interferon alpha and beta receptor subunit 2)
- IL10RB (interleukin 10 receptor subunit beta)
- IL12RB1 (interleukin 12 receptor subunit beta 1)
- IL16 (interleukin 16)
- IL18RAP (interleukin 18 receptor accessory protein)
- IL2RG (interleukin 2 receptor subunit gamma)
- IRAK4 (interleukin 1 receptor associated kinase 4)
- IRF1 (interferon regulatory factor 1)
- IRF2 (interferon regulatory factor 2)
- ITGAL (integrin subunit alpha L)
- ITGB7 (integrin subunit beta 7)
- JAML (junction adhesion molecule like)
- LAPTM5 (lysosomal protein transmembrane 5)
- LCP1 (lymphocyte cytosolic protein 1)
- LCP2 (lymphocyte cytosolic protein 2)
- LPXN (leupaxin)
- MLKL (mixed lineage kinase domain like pseudokinase)
- MYO1F (myosin IF)
- NKG7 (natural killer cell granule protein 7)
- NLRC5 (NLR family CARD domain containing 5)
- NMI (N-myc and STAT interactor)
- OSTF1 (osteoclast stimulating factor 1)
- P2RY10 (P2Y receptor family member 10)
- PHF11 (PHD finger protein 11)
- PSD4 (pleckstrin and Sec7 domain containing 4)
- PSMB9 (proteasome 20S subunit beta 9)
- PTPN22 (protein tyrosine phosphatase non-receptor type 22)
- PTPN7 (protein tyrosine phosphatase non-receptor type 7)
- PTPRC (protein tyrosine phosphatase receptor type C)
- PYHIN1 (pyrin and HIN domain family member 1)
- RAB27A (RAB27A, member RAS oncogene family)
- RAC2 (Rac family small GTPase 2)
- RASSF5 (Ras association domain family member 5)
- S1PR4 (sphingosine-1-phosphate receptor 4)
- SAMSN1 (SAM domain, SH3 domain and nuclear localization signals 1)
- SELL (selectin L)
- SELPLG (selectin P ligand)
- SLAMF1 (signaling lymphocytic activation molecule family member 1)
- SLAMF6 (SLAM family member 6)
- SLAMF7 (SLAM family member 7)
- SP100 (SP100 nuclear body protein)
- SP110 (SP110 nuclear body protein)
- SP140L (SP140 like nuclear body protein)
- SRGN (serglycin)
- STK10 (serine/threonine kinase 10)
- STK17B (serine/threonine kinase 17b)
- STX11 (syntaxin 11)
- TMEM71 (transmembrane protein 71)
- TNFAIP8 (TNF alpha induced protein 8)
- TNFSF13B (TNF superfamily member 13b)
- TNFSF14 (TNF superfamily member 14)
- TRAF3IP3 (TRAF3 interacting protein 3)
- TRIM38 (tripartite motif containing 38)
- VNN2 (vanin 2)
